Relations of Homo sapiens SIX4 in curated interaction databases, through Pathway Commons

SIX4 interacts with CABP2 (BioGRID) [PMID 33961781]; CBX3 (BioGRID) [PMID 34079125]; CCL1 (IntAct) [PMID 33179750]; CCT8L2 (BioGRID) [PMID 33961781]; CIC (BioGRID) [PMID 29844126]; EEF1AKMT3 (BioGRID) [PMID 33961781]; ESR1 (IntAct/BioGRID) [PMID 31527615]; ESR2 (BioGRID) [PMID 29509190]; EYA1 (IntAct/BioGRID) [PMID 27880917]; EYA2 (IntAct/BioGRID/HPRD) [PMID 10490620, 10906137, 27880917]; EYA3 (HPRD) [PMID 12215533]; EYA4 (IntAct/BioGRID) [PMID 27880917, 28675297]; FEV (IntAct/BioGRID) [PMID 35140242]; FOXL1 (IntAct/BioGRID) [PMID 35140242]; GATA2 (IntAct/BioGRID) [PMID 35140242]; GATA3 (IntAct/BioGRID) [PMID 35140242]; GOLGA6L2 (BioGRID) [PMID 33961781]; H4C1 (BioGRID) [PMID 30804502]; H4C11 (BioGRID) [PMID 30804502]; H4C12 (BioGRID) [PMID 30804502]; H4C13 (BioGRID) [PMID 30804502]; H4C14 (BioGRID) [PMID 30804502]; H4C15 (BioGRID) [PMID 30804502]; H4C16 (BioGRID) [PMID 30804502]; H4C2 (BioGRID) [PMID 30804502].
SIX4 interacts with H4C3 (BioGRID) [PMID 30804502]; H4C4 (BioGRID) [PMID 30804502]; H4C5 (BioGRID) [PMID 30804502]; H4C6 (BioGRID) [PMID 30804502]; H4C8 (BioGRID) [PMID 30804502]; H4C9 (BioGRID) [PMID 30804502]; HNF1B (IntAct/BioGRID) [PMID 35140242]; HNRNPCL2 (BioGRID) [PMID 33961781]; JUN (IntAct/BioGRID) [PMID 25609649]; KDM6A (IntAct) [PMID 20300060]; LHX3 (IntAct/BioGRID) [PMID 35140242]; LRRC46 (IntAct/BioGRID) [PMID 26186194, 28514442, 33961781]; NFIA (IntAct/BioGRID) [PMID 35140242]; NFIC (IntAct/BioGRID) [PMID 35140242]; NFIX (IntAct/BioGRID) [PMID 35140242]; NTAQ1 (IntAct/BioGRID) [PMID 28514442, 33961781]; PAX6 (IntAct/BioGRID) [PMID 35140242]; PAX7 (IntAct/BioGRID) [PMID 35140242]; QKI (BioGRID) [PMID 33961781]; S100A2 (BioGRID) [PMID 33961781]; SMG7 (BioGRID) [PMID 29395067]; SOX15 (IntAct/BioGRID) [PMID 35140242]; SOX2 (IntAct/BioGRID) [PMID 28794006, 35140242]; SP7 (IntAct/BioGRID) [PMID 35140242]; SRF (IntAct) [PMID 35016035].
SIX4 interacts with TBXT (IntAct/BioGRID) [PMID 35140242]; TCOF1 (BioGRID) [PMID 22939629]; TLE1 (BIND) [PMID 12441302]; TLE3 (BIND) [PMID 12441302]; TLK2 (IntAct) [PMID 33323470]; TLX1 (IntAct/BioGRID) [PMID 35140242]; ZMYM2 (BioGRID) [PMID 32891193].